Vesicular stomatitis Indiana virus strain Glasgow: curated Gene Ontology annotations
Source: UniProt-GOA
Evidence codes: IPI physical interaction; ISS sequence or structural similarity

host cell cytoplasm (cellular component, GO:0030430)
- M (Matrix protein): located in, ISS
- P (Phosphoprotein): located in, ISS
- N (Nucleoprotein): located in, ISS

host cell endomembrane system (cellular component, GO:0033645)
- M: located in, ISS

host cell membrane (cellular component, GO:0033644)
- G (Glycoprotein): located in, ISS

host cell nuclear membrane (cellular component, GO:0044200)
- M: located in, ISS

host cell nucleus (cellular component, GO:0042025)
- M: located in, ISS

virion membrane (cellular component, GO:0055036)
- G: located in, ISS

protein binding (molecular function, GO:0005515)
- M: enables, IPI with UniProtKB:Q96J02 PMID:37100772

symbiont-mediated suppression of host transcription initiation from RNA polymerase II promoter (biological process, GO:0039602)
- M: involved in, ISS
